corpus striatum (part 4 of 6)
Mus musculus, Alliance of Genome Resources curated wild-type expression

Identifier: EMAPA:17549
Parent terms: part of telencephalon
Child terms with annotated genes: dorsal striatum (275); ventral striatum (97)
Aspect: anatomical structure

Genes expressed here, continued:
- Mrap: (TS24, RNA in situ) PMID:12036298
- Lta4h: (TS22, RNA in situ) PMID:14681479
- Rcan2: (TS28, immunohistochemistry) PMID:21862448
- Osr1: (TS27, RNA in situ) PMID:15618518
- Mmp15: (TS22, RNA in situ) PMID:14681479; (TS28, knock-in reporter) PMID:24194600
- Celf5: (TS27, RNA in situ) PMID:16033648; (TS21, RNA in situ) PMID:16033648
- Dars1: (TS22, RNA in situ) PMID:14681479
- Hand1: (TS22, RNA in situ) PMID:14681479
- B4galt3: (TS22, RNA in situ) PMID:14681479
- Smad5: (TS22, RNA in situ) PMID:14681479
- Pomgnt1: (TS22, RNA in situ) PMID:14681479
- Prkch: (TS28, RT-PCR)
- Reln: (TS22, RNA in situ) PMID:14681479; (TS22, RNA in situ) PMID:9182958; 3 more
- Avp: (TS28, knock-in reporter) PMID:24194600
- Wnt11: (TS28, RT-PCR)
- Lgr5: (TS28, RNA in situ) PMID:37651925
- Eif1b (eukaryotic translation initiation factor 1B): (TS28, knock-in reporter) PMID:24194600
- Elf2: (TS22, RNA in situ) PMID:14681479
- Tmsb4x: (TS20, RNA in situ) PMID:7739809
- Cox6c: (TS22, RNA in situ) PMID:14681479
- Cfl1: (TS26, RNA in situ) PMID:16919471; (TS28, western) PMID:17875668
- Uhrf2: (TS21, RNA in situ) PMID:15618518
- Nrip1 (nuclear receptor interacting protein 1): (TS22, RNA in situ) PMID:14681479
- Moxd1: (TS28, knock-in reporter) PMID:24194600
- Tab2: (TS22, RNA in situ) PMID:14681479
- Grik2: (TS28, RT-PCR)
- Slc30a3: (TS27, RNA in situ) PMID:12401442
- Enpp5 (ectonucleotide pyrophosphatase/phosphodiesterase 5): (TS28, knock-in reporter) PMID:24194600
- Rai1: (TS28, knock-in reporter) PMID:17517686
- Brd4: (TS21, RNA in situ) PMID:15618518; (TS27, RNA in situ) PMID:15618518
- Sox10: (TS28, knock-in reporter) PMID:24194600; (TS27, RNA in situ) PMID:15618518; 1 more
- St8sia4: (TS27, northern) PMID:9231707
- Fgf12 (fibroblast growth factor 12): (TS22, RNA in situ) PMID:14681479
- Limk1: (TS28, RT-PCR)
- Abca8a: (TS28, RNA in situ) PMID:21862448
- Cirbp: (TS27, RNA in situ) PMID:16033648; (TS21, RNA in situ) PMID:16033648
- Pex14: (TS22, RNA in situ) PMID:14681479
- Zeb2: (TS28, RNA in situ) PMID:15006694; (TS22, RNA in situ) PMID:14681479; 1 more
- Slc31a1: (TS22, RNA in situ) PMID:14681479
- Sub1: (TS27, RNA in situ) PMID:16033648; (TS21, RNA in situ) PMID:16033648
- Slc2a3: (TS28, RT-PCR); (TS23, RNA in situ) PMID:21267068
- Gpr88: (TS22, RNA in situ) PMID:30635555; (TS22, RNA in situ) PMID:14681479
- Gria3: (TS28, immunohistochemistry) PMID:14980377
- Larp7: (TS27, RNA in situ) PMID:16033648; (TS21, RNA in situ) PMID:16033648
- Als2: (TS28, knock-in reporter) PMID:15686953
- Nt5e: (TS28, RT-PCR)
- Aph1a: (TS28, knock-in reporter) PMID:24194600
- Rars2: (TS22, RNA in situ) PMID:14681479
- Gsta2 (glutathione S-transferase, alpha 2 (Yc2)): (TS22, RNA in situ) PMID:14681479
- Tbxa2r: (TS28, RT-PCR)
- Gstt2: (TS28, RT-PCR)
- Ankfy1: (TS27, RNA in situ) PMID:15618518
- Ctnnbip1 (catenin beta interacting protein 1): (TS23, RNA in situ) PMID:21267068; (TS28, knock-in reporter) PMID:24194600
- Gal: (TS28, RT-PCR)
- Ptprt: (TS22, RNA in situ) PMID:17953485; (TS22, RNA in situ) PMID:14681479
- Tbx4: (TS21, RNA in situ) PMID:15618518; (TS27, RNA in situ) PMID:15618518
- Nova1: (TS21, RNA in situ) PMID:16033648; (TS27, RNA in situ) PMID:16033648; 1 more
- Suclg1: (TS22, RNA in situ) PMID:14681479
- Uqcrc2: (TS22, RNA in situ) PMID:14681479
- Dcp1a: (TS26, immunohistochemistry) PMID:38981622
- Rorc: (TS21, RNA in situ) PMID:15618518
- Prpf18: (TS27, RNA in situ) PMID:16033648; (TS21, RNA in situ) PMID:16033648
- Bcan: (TS22, RNA in situ) PMID:14681479; (TS22, RNA in situ) PMID:17953485
- Srsf10: (TS27, RNA in situ) PMID:16033648; (TS21, RNA in situ) PMID:16033648
- Aars1 (alanyl-tRNA synthetase 1): (TS22, RNA in situ) PMID:14681479
- Trp53: (TS27, RNA in situ) PMID:15618518; (TS28, RT-PCR); 1 more
- Dmac2l: (TS28, knock-in reporter) PMID:24194600
- Ahcy: (TS22, RNA in situ) PMID:14681479
- Fgfr2: (TS22, RNA in situ) PMID:14681479
- Cdk5r1: (TS24, western) PMID:15471880; (TS22, RNA in situ) PMID:14681479; 3 more
- Mvk: (TS22, RNA in situ) PMID:14681479
- Cnr1: (TS28, RNA in situ) PMID:20537985; (TS28, RT-PCR); 1 more
- Igfbp3: (TS28, knock-in reporter) PMID:24194600
- Zfhx4 (zinc finger homeodomain 4): (TS21, RNA in situ) PMID:15618518
- Shank3: (TS28, knock-in reporter) PMID:25852484; (TS28, western) PMID:25852484; 1 more
- Ptpru: (TS28, knock-in reporter) PMID:24194600; (TS22, RNA in situ) PMID:14681479
- Pts: (TS28, knock-in reporter) PMID:24194600
- Cyp51: (TS22, RNA in situ) PMID:14681479
- Smc2: (TS22, RNA in situ) PMID:14681479; (TS28, RT-PCR)
- Nsd3: (TS28, knock-in reporter) PMID:24194600
- Emx2 (empty spiracles homeobox 2): (TS21, RNA in situ) PMID:15618518; (TS22, RNA in situ) PMID:9012509
- Plcb1: (TS28, RT-PCR); (TS22, RNA in situ) PMID:14681479
- Hs6st1: (TS22, RNA in situ) PMID:14681479
- Srms (src-related kinase lacking C-terminal regulatory tyrosine and N-terminal myristylation sites): (TS28, RT-PCR)
- Asf1b: (TS21, RNA in situ) PMID:15618518
- Rasd2: (TS28, western) PMID:15199135; (TS28, RNA in situ) PMID:15199135
- Crabp1: (TS22, RNA in situ) PMID:14681479; (TS22, RNA in situ) PMID:1333403; 1 more
- Ywhae: (TS22, RNA in situ) PMID:14681479
- Snw1: (TS22, RNA in situ) PMID:14681479
- C1qtnf2: (TS28, knock-in reporter) PMID:24194600
- Gla: (TS28, RT-PCR)
- Uqcr10: (TS22, RNA in situ) PMID:14681479
- Abcg1: (TS28, RT-PCR); (TS22, RNA in situ) PMID:14681479
- Trit1: (TS28, knock-in reporter) PMID:24194600; (TS22, RNA in situ) PMID:14681479
- Nudt5: (TS22, RNA in situ) PMID:14681479; (TS28, knock-in reporter) PMID:24194600
- Pde2a: (TS28, immunohistochemistry) PMID:19506089; (TS22, RNA in situ) PMID:14681479
- Gdi2 (GDP dissociation inhibitor 2): (TS22, RNA in situ) PMID:14681479
- Cntn1: (TS22, RNA in situ) PMID:14681479
- Cpsf1: (TS27, RNA in situ) PMID:16033648; (TS21, RNA in situ) PMID:16033648
- Naa25: (TS28, western) PMID:22101279; (TS22, immunohistochemistry) PMID:22101279
- Drd3: (TS28, RT-PCR); (TS21, RNA in situ) PMID:10998124; 1 more
- Hdac6: (TS28, western) PMID:21791548
- Kpna1: (TS28, RT-PCR)
- Ldhb: (TS22, RNA in situ) PMID:14681479
- Pla2g5: (TS22, RNA in situ) PMID:14681479
- Efnb3: (TS28, northern) PMID:8808709; (TS22, RNA in situ) PMID:17953485; 1 more
- Atp2b3: (TS22, RNA in situ) PMID:14681479
- Ctsa (cathepsin A): (TS22, RNA in situ) PMID:14681479
- Cxcr4: (TS22, immunohistochemistry) PMID:15756692; (TS22, RT-PCR) PMID:15756692; 5 more
- Arf1: (TS28, immunohistochemistry) PMID:38227057; (TS28, knock-in reporter) PMID:24194600; 1 more
- Pcp4l1: (TS28, knock-in reporter) PMID:24194600; (TS28, RNA in situ) PMID:15053978
- Jam3: (TS28, knock-in reporter) PMID:24194600
- Dnmt1 (DNA methyltransferase 1): (TS22, RNA in situ) PMID:14681479
- Ino80d: (TS28, knock-in reporter) PMID:24194600
- Rorb: (TS22, RNA in situ) PMID:17953485; (TS22, RNA in situ) PMID:14681479
- Vip: (TS28, RT-PCR)
- Dgcr2: (TS28, RT-PCR)
- Ak2: (TS22, RNA in situ) PMID:14681479; (TS28, RT-PCR)
- Rab3c: (TS28, knock-in reporter) PMID:24194600
- Afg2a: (TS28, knock-in reporter) PMID:24194600
- Slc17a5: (TS28, immunohistochemistry) PMID:16023578
- Ppt2: (TS28, knock-in reporter) PMID:24194600
- Sp5: (TS28, knock-in reporter) PMID:24194600
- Baz2b (bromodomain adjacent to zinc finger domain, 2B): (TS21, RNA in situ) PMID:15618518
- Anapc13: (TS28, knock-in reporter) PMID:24194600
- Arrb2: (TS28, knock-in reporter) PMID:24194600
- Trbv14: (TS28, RT-PCR)
- Stx3: (TS28, knock-in reporter) PMID:24194600
- Insig2: (TS23, RNA in situ) PMID:21267068
- Erg: (TS22, RNA in situ) PMID:14681479
- Aldoa: (TS22, RNA in situ) PMID:14681479; (TS28, knock-in reporter) PMID:24194600
- Pno1: (TS27, RNA in situ) PMID:16033648; (TS21, RNA in situ) PMID:16033648
- Mir7-2: (TS28, northern) PMID:29887379
- Chsy1: (TS22, RNA in situ) PMID:14681479
- Acat2: (TS22, RNA in situ) PMID:14681479
- Il31ra: (TS28, knock-in reporter) PMID:24194600
- Adh5: (TS28, knock-in reporter) PMID:24194600; (TS22, RNA in situ) PMID:14681479
- Enah: (TS28, knock-in reporter) PMID:10069337; (TS28, western) PMID:10069337; 2 more
- Nup98: (TS21, RNA in situ) PMID:16033648
- F2rl1: (TS28, RT-PCR) PMID:20152175
- Rxrb: (TS27, RNA in situ) PMID:15618518
- Kctd15: (TS28, knock-in reporter) PMID:24194600
- Runx3: (TS21, RNA in situ) PMID:15618518; (TS27, RNA in situ) PMID:15618518
- Slc4a8: (TS22, RNA in situ) PMID:14681479
- Cited1: (TS27, RNA in situ) PMID:17047318; (TS28, RNA in situ) PMID:17047318
- Top2a: (TS22, RNA in situ) PMID:14681479
- Lrrk2: (TS28, western) PMID:23675505; (TS28, RT-PCR) PMID:23675505; 3 more
- Cpsf7: (TS21, RNA in situ) PMID:16033648
- Usf1: (TS21, RNA in situ) PMID:15618518; (TS27, RNA in situ) PMID:15618518
- Mtf2 (metal response element binding transcription factor 2): (TS22, RNA in situ) PMID:14681479
- Pbx3: (TS27, RNA in situ) PMID:15618518; (TS21, RNA in situ) PMID:15618518; 2 more
- Hmgcs1: (TS22, RNA in situ) PMID:14681479
- Tfap2c: (TS21, RNA in situ) PMID:15618518
- Mef2d: (TS28, northern) PMID:9013788
- Akr1b1: (TS22, RNA in situ) PMID:14681479
- Klf12 (Kruppel-like transcription factor 12): (TS21, RNA in situ) PMID:15618518
- Tatdn2: (TS28, knock-in reporter) PMID:24194600
- Mepce (methylphosphate capping enzyme): (TS28, knock-in reporter) PMID:24194600
- Kremen1: (TS23, RNA in situ) PMID:21267068; (TS22, RNA in situ) PMID:14681479
- Zcrb1: (TS27, RNA in situ) PMID:16033648; (TS21, RNA in situ) PMID:16033648
- Atn1: (TS28, knock-in reporter) PMID:24194600
- Pycr2: (TS22, RNA in situ) PMID:14681479
- Galnt9: (TS22, RNA in situ) PMID:14681479
- Fdxacb1: (TS28, knock-in reporter) PMID:24194600
- Cdo1: (TS22, RNA in situ) PMID:14681479
- Setmar: (TS22, RNA in situ) PMID:14681479
- Syp: (TS28, western) PMID:30227424; (TS28, western) PMID:28803787; 5 more
- Melk (maternal embryonic leucine zipper kinase): (TS22, RNA in situ) PMID:14681479
- Snx15: (TS28, knock-in reporter) PMID:24194600
- Pqbp1: (TS27, RNA in situ) PMID:16190883; (TS23, RNA in situ) PMID:16190883; 3 more
- Gstp1: (TS22, RNA in situ) PMID:14681479
- Ikzf1 (IKAROS family zinc finger 1): (TS21, RNA in situ) PMID:15618518; (TS27, RNA in situ) PMID:15618518; 2 more
- Slc67a1: (TS22, RNA in situ) PMID:14681479
- Gm16701: (TS23, RNA in situ) PMID:33760820
- Ankk1: (TS22, immunohistochemistry) PMID:27166167; (TS25, immunohistochemistry) PMID:27166167
- Mpp2: (TS28, knock-in reporter) PMID:24194600
- Baz2a: (TS21, RNA in situ) PMID:15618518
- Lalba: (TS22, RNA in situ) PMID:14681479
- Hnrnpl: (TS27, RNA in situ) PMID:16033648; (TS21, RNA in situ) PMID:16033648
- Gnao1: (TS22, RNA in situ) PMID:14681479; (TS28, knock-in reporter) PMID:24194600
- Pi4ka: (TS22, RNA in situ) PMID:14681479
- Prpf6: (TS27, RNA in situ) PMID:16033648; (TS21, RNA in situ) PMID:16033648; 1 more
- Tubb2a: (TS28, RT-PCR)
- Yju2: (TS28, knock-in reporter) PMID:24194600
- Ndufb3: (TS22, RNA in situ) PMID:14681479
- Atp5pf: (TS22, RNA in situ) PMID:14681479
- Pdk3: (TS22, RNA in situ) PMID:14681479
- E2f4: (TS22, RNA in situ) PMID:14681479
- Gpatch4: (TS21, RNA in situ) PMID:16033648; (TS27, RNA in situ) PMID:16033648
- Lrp5: (TS23, RNA in situ) PMID:21267068; (TS22, RNA in situ) PMID:17953485; 1 more
- Ndrg4: (TS28, knock-in reporter) PMID:24194600; (TS21, RNA in situ) PMID:15618518; 1 more
- Prkcg: (TS28, RT-PCR); (TS27, western) PMID:33917019; 1 more
- Actr5 (ARP5 actin-related protein 5): (TS28, knock-in reporter) PMID:24194600
- Trnau1ap: (TS21, RNA in situ) PMID:16033648
- Sox1: (TS22, RNA in situ) PMID:14681479; (TS28, RT-PCR)
- Icmt: (TS28, northern) PMID:12105862
- Pofut2: (TS22, RNA in situ) PMID:14681479
- Cybb: (TS28, RT-PCR)
- Syt11: (TS22, RNA in situ) PMID:14681479
- Uqcrh: (TS22, RNA in situ) PMID:14681479
- Gart: (TS22, RNA in situ) PMID:14681479
- Mnat1: (TS28, RT-PCR)
- Dusp10: (TS22, RNA in situ) PMID:14681479
- Ash2l: (TS28, knock-in reporter) PMID:24194600
- Grin1: (TS28, RT-PCR); (TS22, RNA in situ) PMID:17953485; 2 more
- Adcy5: (TS28, RT-PCR); (TS28, RNA in situ) PMID:16615126
- Acap1: (TS28, knock-in reporter) PMID:24194600
- AI606473: (TS22, RNA in situ) PMID:14681479
- Ylpm1: (TS28, knock-in reporter) PMID:24194600
- H2-DMb1: (TS28, RT-PCR)
- Nxt1: (TS27, RNA in situ) PMID:16033648; (TS21, RNA in situ) PMID:16033648
- Oip5os1: (TS28, RT-PCR) PMID:29887379
- Ncf1: (TS22, RNA in situ) PMID:14681479
- Amd2: (TS22, RNA in situ) PMID:14681479
- Itln1 (intelectin 1 (galactofuranose binding)): (TS28, immunohistochemistry) PMID:15222482
- Pde6d: (TS22, RNA in situ) PMID:14681479
- Pnoc: (TS28, RT-PCR)
- Syt6: (TS22, RNA in situ) PMID:14681479; (TS22, RNA in situ) PMID:17953485
- Cntn6 (contactin 6): (TS23, RNA in situ) PMID:21267068
- Arid1b: (TS22, RNA in situ) PMID:14681479
- Snrnp70: (TS21, RNA in situ) PMID:16033648; (TS27, RNA in situ) PMID:16033648
- Cnih2: (TS22, RNA in situ) PMID:14681479; (TS28, knock-in reporter) PMID:24194600
- Dip2a: (TS28, knock-in reporter) PMID:26605542
- Usp10 (ubiquitin specific peptidase 10): (TS28, RT-PCR)
- Nrsn2: (TS28, western) PMID:16527258
- Supt16: (TS22, RNA in situ) PMID:14681479
- Hmgb2: (TS27, RNA in situ) PMID:15618518; (TS21, RNA in situ) PMID:15618518
- Trerf1 (transcriptional regulating factor 1): (TS28, RNA in situ) PMID:12556907
- Rida: (TS28, RT-PCR)
- Rad1: (TS28, knock-in reporter) PMID:24194600
- Chaf1b: (TS22, RNA in situ) PMID:14681479
- Nova2: (TS21, RNA in situ) PMID:16033648; (TS27, RNA in situ) PMID:16033648
- Hagh: (TS22, RNA in situ) PMID:14681479
- Slc9a8: (TS22, RNA in situ) PMID:14681479
- Rab11fip5: (TS28, knock-in reporter) PMID:24194600
- Ntn4: (TS28, knock-in reporter) PMID:24194600
- Klf13: (TS22, RNA in situ) PMID:14681479
- Rbm22: (TS28, knock-in reporter) PMID:24194600; (TS27, RNA in situ) PMID:16033648; 1 more
- Hes5: (TS27, RNA in situ) PMID:15618518; (TS21, RNA in situ) PMID:15618518
- Crls1: (TS22, RNA in situ) PMID:14681479
- Slco1c1: (TS28, RT-PCR) PMID:21910767
- Barx1 (BarH-like homeobox 1): (TS27, RNA in situ) PMID:15618518
- Msi1: (TS27, RNA in situ) PMID:16033648; (TS21, RNA in situ) PMID:16033648
- Cox7c: (TS22, RNA in situ) PMID:14681479
- Dnaja1: (TS28, knock-in reporter) PMID:24194600
- P2ry1: (TS28, RT-PCR)
- Dnajc18: (TS28, knock-in reporter) PMID:24194600
- Tmem222: (TS28, knock-in reporter) PMID:24194600
- Ppp2r1a: (TS22, RNA in situ) PMID:14681479
- Tmem14a: (TS28, knock-in reporter) PMID:24194600
- Nt5c2: (TS22, RNA in situ) PMID:14681479
- Cnp: (TS28, knock-in reporter) PMID:24194600
- Acot2: (TS22, RNA in situ) PMID:14681479
- Cth: (TS22, RNA in situ) PMID:14681479
- Sgk3: (TS22, RNA in situ) PMID:14681479
- Cbx1: (TS22, RNA in situ) PMID:14681479
- Htr1f: (TS28, RT-PCR); (TS28, knock-in reporter) PMID:24194600
- Zmiz2: (TS21, RNA in situ) PMID:15618518; (TS28, knock-in reporter) PMID:24194600
- Ptgs1: (TS22, RNA in situ) PMID:14681479
- Tdrkh: (TS27, RNA in situ) PMID:16033648; (TS21, RNA in situ) PMID:16033648
- Nrp2: (TS23, RNA in situ) PMID:32561725; (TS23, RNA in situ) PMID:19030180; 1 more
- Gadd45g: (TS22, RNA in situ) PMID:14681479
- Bmp8a: (TS28, RT-PCR)
- St8sia1 (ST8 alpha-N-acetyl-neuraminide alpha-2,8-sialyltransferase 1): (TS28, RT-PCR)
- Csgalnact1 (chondroitin sulfate N-acetylgalactosaminyltransferase 1): (TS22, RNA in situ) PMID:14681479
- Ifit2: (TS22, RNA in situ) PMID:14681479
- Ago3: (TS27, RNA in situ) PMID:16033648; (TS21, RNA in situ) PMID:16033648
- H2-DMa: (TS28, RT-PCR)
- Gpx6 (glutathione peroxidase 6): (TS22, RNA in situ) PMID:14681479
- Ssb: (TS27, RNA in situ) PMID:16033648; (TS21, RNA in situ) PMID:16033648
- Lmf1: (TS26, RT-PCR) PMID:25302068
- Slc11a1: (TS28, RT-PCR)
- Golga4: (TS22, RNA in situ) PMID:14681479
- Htra1: (TS26, RT-PCR) PMID:15557215; (TS22, immunohistochemistry) PMID:15557215
- Clca3a2: (TS28, RT-PCR) PMID:19210762
- Taf1d: (TS22, RNA in situ) PMID:14681479
- Tnrc6c: (TS21, RNA in situ) PMID:16033648
- Hsph1: (TS28, RT-PCR)
- Id2: (TS27, RNA in situ) PMID:15618518
- Epb41l1: (TS28, knock-in reporter) PMID:24194600
- Gas1: (TS28, RT-PCR); (TS27, RNA in situ) PMID:11231094; 1 more
- Tgif2: (TS22, RNA in situ) PMID:14681479; (TS21, RNA in situ) PMID:15618518
- Alyref: (TS21, RNA in situ) PMID:16033648; (TS27, RNA in situ) PMID:16033648
- Smpd3: (TS22, RNA in situ) PMID:14681479
- Ezh2: (TS28, RT-PCR)
- Fgf15: (TS22, RNA in situ) PMID:14681479; (TS22, RNA in situ) PMID:34321999; 1 more
- Ppt1 (palmitoyl-protein thioesterase 1): (TS22, RNA in situ) PMID:14681479
- Mef2a: (TS28, northern) PMID:9013788
- Syne1: (TS22, RNA in situ) PMID:14681479
- mt-Nd3 (NADH dehydrogenase 3, mitochondrial): (TS28, RT-PCR)
- L3mbtl1: (TS21, RNA in situ) PMID:15618518
- H2bc4 (H2B clustered histone 4): (TS22, RNA in situ) PMID:14681479
- Cyfip1: (TS26, western) PMID:38981622
- Lasp1: (TS21, RNA in situ) PMID:15618518; (TS27, RNA in situ) PMID:15618518
- Ager: (TS28, RT-PCR)
- Alg10: (TS28, knock-in reporter) PMID:24194600
- Elk4: (TS27, RNA in situ) PMID:15618518; (TS21, RNA in situ) PMID:15618518
- Crym: (TS28, knock-in reporter) PMID:24194600
- Spint1: (TS28, RT-PCR) PMID:20152175
- Sart3: (TS21, RNA in situ) PMID:16033648
- Scg2: (TS28, knock-in reporter) PMID:24194600; (TS22, RNA in situ) PMID:14681479; 1 more
- Rps6kl1: (TS28, knock-in reporter) PMID:24194600
- Itgb8: (TS28, knock-in reporter) PMID:24194600
- Zkscan3: (TS27, RNA in situ) PMID:15618518
- Tst: (TS22, RNA in situ) PMID:14681479
- Pbk: (TS22, RNA in situ) PMID:14681479
- Dpysl4: (TS22, RNA in situ) PMID:14681479
- Scrt2: (TS27, RNA in situ) PMID:16773660
- Mtmr3: (TS28, knock-in reporter) PMID:24194600
- Csnk1d: (TS23, RNA in situ) PMID:21267068
- Mthfd1l: (TS22, RNA in situ) PMID:14681479
- Cdc34: (TS28, knock-in reporter) PMID:24194600
- Nos3 (nitric oxide synthase 3, endothelial cell): (TS22, RNA in situ) PMID:14681479; (TS28, RT-PCR)
- Ranbp1: (TS28, immunohistochemistry) PMID:14614146
- Prox1: (TS21, RNA in situ) PMID:15618518; (TS27, RNA in situ) PMID:15618518
- Npr2: (TS22, RNA in situ) PMID:14681479
- Glud1: (TS22, RNA in situ) PMID:14681479
- Lrig1: (TS22, RNA in situ) PMID:14681479
- Ugp2: (TS22, RNA in situ) PMID:14681479
- Fdps: (TS22, RNA in situ) PMID:14681479
- Hnrnpll: (TS21, RNA in situ) PMID:16033648; (TS27, RNA in situ) PMID:16033648
- Kcnj6: (TS28, RT-PCR); (TS22, RNA in situ) PMID:17953485; 1 more
- Nes: (TS25, immunohistochemistry) PMID:17604699; (TS28, knock-in reporter) PMID:24194600; 2 more
- Prkcz: (TS28, RT-PCR); (TS22, RNA in situ) PMID:14681479
- Atp1b2: (TS28, western) PMID:28373281
- Nsf: (TS28, knock-in reporter) PMID:24194600
- Slc6a1: (TS23, RNA in situ) PMID:21267068; (TS28, RT-PCR); 2 more
- Tfb2m: (TS28, RT-PCR)
- Peg10: (TS21, RNA in situ) PMID:16033648; (TS27, RNA in situ) PMID:16033648
- Ldhc: (TS22, RNA in situ) PMID:14681479
- Pkp4: (TS28, knock-in reporter) PMID:24194600
- Adora1: (TS28, knock-in reporter) PMID:24194600; (TS28, RT-PCR)
- Plxna4: (TS22, RNA in situ) PMID:15661641
- Zhx3: (TS22, RNA in situ) PMID:14681479
- Pnck: (TS22, RNA in situ) PMID:14681479; (TS22, RNA in situ) PMID:17953485; 1 more
- Bbs4: (TS28, knock-in reporter) PMID:24194600
- Echs1: (TS22, RNA in situ) PMID:14681479
- Mgat5b: (TS28, RNA in situ) PMID:22715095
- Tac2: (TS28, RT-PCR)
- Snrnp35: (TS21, RNA in situ) PMID:16033648; (TS27, RNA in situ) PMID:16033648
- Nrn1: (TS28, RT-PCR) PMID:18265009
- Dusp16: (TS22, RNA in situ) PMID:14681479
- Tmem132a: (TS28, knock-in reporter) PMID:24194600
- Slc2a1: (TS28, RT-PCR)
- Rnf14: (TS21, RNA in situ) PMID:15618518
- Fkbp5: (TS28, RT-PCR)
- Ftcd: (TS22, RNA in situ) PMID:14681479
- Dmap1 (DNA methyltransferase 1-associated protein 1): (TS28, knock-in reporter) PMID:24194600
- Vasp: (TS27, western) PMID:10069337; (TS26, western) PMID:10069337; 1 more
- Bub1b: (TS22, RNA in situ) PMID:14681479
- Junb: (TS28, knock-in reporter) PMID:24194600; (TS21, RNA in situ) PMID:15618518
- Mtap: (TS22, RNA in situ) PMID:14681479
- Acaa2 (acetyl-CoA acyltransferase 2): (TS22, RNA in situ) PMID:14681479
- Rrm2: (TS22, RNA in situ) PMID:14681479
- Rcan1: (TS22, RNA in situ) PMID:14681479; (TS22, RNA in situ) PMID:11231093; 3 more
- Maz: (TS22, RNA in situ) PMID:14681479
- Scaf8: (TS27, RNA in situ) PMID:16033648; (TS21, RNA in situ) PMID:16033648
- Hsd11b1: (TS22, RNA in situ) PMID:14681479
- Dld: (TS22, RNA in situ) PMID:14681479
- Pabpc2: (TS21, RNA in situ) PMID:16033648
- Bcl11a: (TS21, RNA in situ) PMID:15618518; (TS22, RNA in situ) PMID:15465497; 1 more
- Daam2: (TS23, RNA in situ) PMID:21267068; (TS28, knock-in reporter) PMID:24194600
- Slc1a3: (TS23, RNA in situ) PMID:21267068; (TS28, knock-in reporter) PMID:24194600; 1 more
- Slc6a13: (TS28, RT-PCR)
- Nefh (neurofilament, heavy polypeptide): (TS28, RT-PCR)
- Acss1: (TS22, RNA in situ) PMID:14681479
- Ar: (TS25, RT-PCR) PMID:28204507; (TS28, RT-PCR) PMID:28204507; 1 more
- Dlst: (TS22, RNA in situ) PMID:14681479
- Gpr101: (TS22, RNA in situ) PMID:14681479
- Bad (BCL2-associated agonist of cell death): (TS28, RT-PCR)
- Hspa5: (TS28, RT-PCR)
- Prmt1: (TS21, RNA in situ) PMID:16033648; (TS27, RNA in situ) PMID:16033648
- Lhpp: (TS28, western) PMID:36460727
- Acad9: (TS22, RNA in situ) PMID:14681479
- Ptger2: (TS28, RT-PCR)
- Tfeb: (TS28, knock-in reporter) PMID:24194600
- Abracl: (TS22, RNA in situ) PMID:14681479
- Cnih3: (TS22, RNA in situ) PMID:14681479
- Pdxp: (TS22, RNA in situ) PMID:14681479
- Pdha1: (TS22, RNA in situ) PMID:14681479
- Snai1: (TS27, RNA in situ) PMID:15618518
- Mboat7: (TS28, knock-in reporter) PMID:24194600; (TS22, RNA in situ) PMID:14681479
- Pigo: (TS28, knock-in reporter) PMID:24194600
- Tank: (TS28, RT-PCR)
- Csl: (TS22, RNA in situ) PMID:14681479
- Mir221: (TS28, RT-PCR) PMID:23390134
- Hgd: (TS22, RNA in situ) PMID:14681479
- Dclre1b: (TS27, RNA in situ) PMID:16033648; (TS21, RNA in situ) PMID:16033648
- Pafah1b1: (TS28, RNA in situ) PMID:22522921; (TS22, RNA in situ) PMID:14681479
- Tpi1: (TS22, RNA in situ) PMID:14681479
- Kif1b: (TS28, knock-in reporter) PMID:24194600
- Dlx3: (TS22, RNA in situ) PMID:14681479
- Foxl1: (TS27, RNA in situ) PMID:15618518
- Wdr62 (WD repeat domain 62): (TS22, RNA in situ) PMID:20729831
- Pou3f3: (TS21, RNA in situ) PMID:15618518; (TS22, RNA in situ) PMID:14681479; 1 more
- Agpat3: (TS22, RNA in situ) PMID:14681479
- Mbd5: (TS28, knock-in reporter) PMID:25001218
- Ppp1r12a: (TS28, western) PMID:33482876
- Ap1ar: (TS28, knock-in reporter) PMID:24194600
- Nfrkb: (TS22, RNA in situ) PMID:14681479
- Phf24: (TS28, knock-in reporter) PMID:24194600
- Prdx3: (TS28, RT-PCR); (TS22, RNA in situ) PMID:14681479
- Mrpl18: (TS28, knock-in reporter) PMID:24194600
- Chd5: (TS22, RNA in situ) PMID:34321999
- Klf6: (TS21, RNA in situ) PMID:15618518; (TS27, RNA in situ) PMID:15618518
- Usp38: (TS28, knock-in reporter) PMID:24194600
- Vps4a: (TS28, knock-in reporter) PMID:24194600
- Zfp36 (zinc finger protein 36): (TS28, RT-PCR)
- Sall1: (TS23, RNA in situ) PMID:21267068
- Ndrg2: (TS27, RNA in situ) PMID:15618518; (TS21, RNA in situ) PMID:15618518; 1 more
- Bcl2l2: (TS28, RT-PCR)
- Hmg20b: (TS21, RNA in situ) PMID:15618518
- Pink1: (TS28, knock-in reporter) PMID:24194600
- Sf3b1: (TS21, RNA in situ) PMID:16033648; (TS27, RNA in situ) PMID:16033648
- Rps29: (TS28, RT-PCR)
- Gata2: (TS22, RNA in situ) PMID:14681479
- Macf1: (TS27, RNA in situ) PMID:15618518; (TS21, RNA in situ) PMID:15618518
- Sema4d: (TS28, knock-in reporter) PMID:24194600; (TS28, immunohistochemistry) PMID:14534257
- Pou3f1: (TS22, RNA in situ) PMID:14681479; (TS21, RNA in situ) PMID:15618518; 1 more
- Rtl4: (TS28, RT-PCR) PMID:26402067
- Npc1 (NPC intracellular cholesterol transporter 1): (TS23, RNA in situ) PMID:10936208
- Adcy6: (TS28, RNA in situ) PMID:16615126; (TS22, RNA in situ) PMID:14681479
- Ppargc1b: (TS21, RNA in situ) PMID:16033648; (TS27, RNA in situ) PMID:16033648
- Gcnt1 (glucosaminyl (N-acetyl) transferase 1, core 2): (TS22, RNA in situ) PMID:14681479
- Fam217b: (TS28, knock-in reporter) PMID:24194600
- Tcf20: (TS21, RNA in situ) PMID:15618518
- Trio: (TS27, RNA in situ) PMID:30177526; (TS20, RNA in situ) PMID:30177526; 1 more
- Dlg4: (TS28, western) PMID:20519520; (TS28, western) PMID:34799629
- Gfap: (TS28, immunohistochemistry) PMID:23285135; (TS28, immunohistochemistry) PMID:27480591; 3 more
- Mdh1: (TS22, RNA in situ) PMID:14681479
- Mapkap1: (TS28, knock-in reporter) PMID:24194600
- Gpld1: (TS22, RNA in situ) PMID:14681479
- Aldh1a3: (TS22, RNA in situ) PMID:14681479; (TS23, RNA in situ) PMID:21267068
- Rnf2: (TS21, RNA in situ) PMID:15618518
- Fgf7: (TS22, RNA in situ) PMID:14681479
- Nfix: (TS27, RNA in situ) PMID:15618518; (TS22, RNA in situ) PMID:14681479
- Vopp1: (TS28, knock-in reporter) PMID:24194600
- Celf2: (TS21, RNA in situ) PMID:16033648; (TS27, RNA in situ) PMID:16033648
- Rnps1 (RNA binding protein with serine rich domain 1): (TS27, RNA in situ) PMID:16033648; (TS21, RNA in situ) PMID:16033648
- Slc10a4: (TS23, RNA in situ) PMID:21267068
- Bcor: (TS22, RNA in situ) PMID:17344103
- Nat8f5: (TS28, knock-in reporter) PMID:24194600
- Abcf2: (TS22, RNA in situ) PMID:14681479
- Mars1: (TS22, RNA in situ) PMID:14681479
- Nek7: (TS28, knock-in reporter) PMID:24194600; (TS22, RNA in situ) PMID:14681479
- Itga6: (TS28, RT-PCR)
- Lmo1: (TS22, RNA in situ) PMID:14681479; (TS21, RNA in situ) PMID:15618518
- Myt1: (TS21, RNA in situ) PMID:15618518
- Fgfr3: (TS22, RNA in situ) PMID:16123981; (TS22, RNA in situ) PMID:14681479
- Psen1: (TS28, knock-in reporter) PMID:24194600; (TS28, RT-PCR)
- Neurod4 (neurogenic differentiation 4): (TS22, RNA in situ) PMID:17953485
- Rbfox1: (TS27, RNA in situ) PMID:16033648; (TS20, immunohistochemistry) PMID:11471052; 5 more
- Cmtr2: (TS28, knock-in reporter) PMID:24194600
- Arih2: (TS28, knock-in reporter) PMID:24194600
- Nr4a1: (TS27, RNA in situ) PMID:15618518
- Ggnbp2: (TS21, RNA in situ) PMID:15618518
- Smc4 (structural maintenance of chromosomes 4): (TS22, RNA in situ) PMID:14681479
- Ptdss1: (TS22, RNA in situ) PMID:14681479
- Ets1: (TS22, RNA in situ) PMID:14681479
- Klf9: (TS26, RNA in situ) PMID:34248495
- Pptc7: (TS28, knock-in reporter) PMID:24194600
- Mta1: (TS21, RNA in situ) PMID:15618518
- Txnrd1: (TS22, RNA in situ) PMID:14681479
- Pank4: (TS22, RNA in situ) PMID:14681479
- Gle1: (TS21, RNA in situ) PMID:16033648
- Trim35: (TS21, RNA in situ) PMID:15618518
- Hibadh: (TS28, knock-in reporter) PMID:24194600
- Gucy1b1: (TS22, RNA in situ) PMID:14681479
- Nrg4: (TS27, RT-PCR) PMID:31225596; (TS28, RT-PCR) PMID:31225596; 4 more
- Rnft2: (TS28, knock-in reporter) PMID:24194600
- Myef2: (TS27, RNA in situ) PMID:16033648; (TS21, RNA in situ) PMID:16033648
- Tyw1: (TS28, knock-in reporter) PMID:24194600
- Nfe2l1: (TS27, RNA in situ) PMID:15618518
- Alkbh8: (TS21, RNA in situ) PMID:16033648
- Rbm25: (TS21, RNA in situ) PMID:16033648
- Csnk2a1: (TS23, RNA in situ) PMID:21267068; (TS22, RNA in situ) PMID:14681479; 1 more
- Acadl: (TS22, RNA in situ) PMID:14681479
- Oprd1: (TS28, RT-PCR)
- Smarca4 (SWI/SNF related, matrix associated, actin dependent regulator of chromatin, subfamily a, member 4): (TS21, RNA in situ) PMID:15618518
- Map3k2: (TS22, RNA in situ) PMID:14681479
- Aff3: (TS22, RNA in situ) PMID:14681479
- Acin1: (TS21, RNA in situ) PMID:16033648; (TS27, RNA in situ) PMID:16033648
- Dip2b: (TS28, knock-in reporter) PMID:32153366
- Zfp24: (TS21, RNA in situ) PMID:18096443; (TS21, RNA in situ) PMID:15618518; 1 more
- Dus2: (TS21, RNA in situ) PMID:16033648; (TS27, RNA in situ) PMID:16033648
- Aqp11: (TS28, knock-in reporter) PMID:24194600
- Slc2a4: (TS28, RT-PCR)
- Ypel1: (TS28, knock-in reporter) PMID:24194600
- Limch1: (TS28, knock-in reporter) PMID:24194600
- Gpt2: (TS22, RNA in situ) PMID:14681479
- Actr10: (TS22, RNA in situ) PMID:14681479
- Tcf7l2: (TS21, RNA in situ) PMID:15618518; (TS22, RNA in situ) PMID:17953485; 2 more
- Gabrb1: (TS28, knock-in reporter) PMID:24194600; (TS22, RNA in situ) PMID:14681479; 1 more
- Psmd5: (TS28, knock-in reporter) PMID:24194600
- Mapk8ip3: (TS28, western) PMID:10629060
- Tra2b: (TS21, RNA in situ) PMID:16033648; (TS27, RNA in situ) PMID:16033648
- Creb1: (TS28, western) PMID:20519520
- 4921533I20Rik: (TS27, RNA in situ) PMID:16033648; (TS21, RNA in situ) PMID:16033648
- Zcchc13: (TS27, RNA in situ) PMID:16033648; (TS21, RNA in situ) PMID:16033648
- Nkx2-2: (TS21, RNA in situ) PMID:15618518; (TS21, RNA in situ) PMID:32561725; 1 more
- Bach1: (TS21, RNA in situ) PMID:15618518; (TS28, knock-in reporter) PMID:24194600
- Srsf11: (TS27, RNA in situ) PMID:16033648; (TS21, RNA in situ) PMID:16033648; 1 more
- Lipg (lipase G, endothelial type): (TS22, RNA in situ) PMID:14681479
- Fbxo31: (TS28, knock-in reporter) PMID:24194600
- Ascl2: (TS22, RNA in situ) PMID:14681479
- Pml: (TS28, RT-PCR)
- Gad2: (TS28, immunohistochemistry) PMID:20519520; (TS24, RT-PCR) PMID:17619227; 6 more
- Brca2: (TS28, RT-PCR)
- Pde1a: (TS22, RNA in situ) PMID:14681479
- Zcchc18: (TS27, RNA in situ) PMID:16033648; (TS21, RNA in situ) PMID:16033648
- Bak1: (TS28, RT-PCR); (TS28, RNase protection) PMID:11278671
- Ngef: (TS28, RNA in situ) PMID:12799088
- Rxfp3: (TS24, RNA in situ) PMID:15351514; (TS26, RNA in situ) PMID:15351514
- Rtn1: (TS28, knock-in reporter) PMID:24194600
- Srsf7: (TS21, RNA in situ) PMID:16033648
- Etv5: (TS21, RNA in situ) PMID:15618518
- Arpc5l: (TS28, knock-in reporter) PMID:24194600
- Mfsd11: (TS28, RT-PCR) PMID:27272503
- Mid1: (TS21, RNA in situ) PMID:15618518; (TS27, RNA in situ) PMID:15618518
- Tcaim (T cell activation inhibitor, mitochondrial): (TS28, knock-in reporter) PMID:24194600
- Mcl1: (TS28, RT-PCR)
- Prkab1: (TS28, knock-in reporter) PMID:24194600
- Ube2a: (TS28, knock-in reporter) PMID:24194600
- Vps35: (TS28, RT-PCR)
- Gprin1: (TS27, RNA in situ) PMID:18729205; (TS25, RNA in situ) PMID:18729205; 1 more
- Aacs: (TS22, RNA in situ) PMID:14681479
- Hnrnpdl: (TS22, RNA in situ) PMID:14681479; (TS27, RNA in situ) PMID:16033648; 1 more
- Mrpl44: (TS21, RNA in situ) PMID:16033648
- Sucla2: (TS22, RNA in situ) PMID:14681479
- Adck2: (TS28, knock-in reporter) PMID:24194600
- Vdac2: (TS22, RNA in situ) PMID:14681479
- Ntrk1: (TS23, RNA in situ) PMID:35377797; (TS23, RNA in situ) PMID:21267068; 1 more
- Neo1: (TS24, RNA in situ) PMID:23457482; (TS28, RNA in situ) PMID:23457482; 3 more
- Mdp1: (TS28, knock-in reporter) PMID:24194600
- Slc5a3: (TS22, RNA in situ) PMID:14681479
- Zfp553: (TS21, RNA in situ) PMID:15618518
- Polr2i: (TS22, RNA in situ) PMID:14681479
- Chrna7: (TS28, knock-in reporter) PMID:24194600
